Organism: Sus scrofa
Source: Gene Ontology annotations
Aspect: biological process
Evidence codes: IEA electronic annotation

Genes annotated directly (1):
- DGUOK (deoxyguanosine kinase): involved in, IEA

Further genes annotated to more specific terms (3):
- XDH (xanthine dehydrogenase)
- GDA (guanine deaminase)
- URAD (ureidoimidazoline (2-oxo-4-hydroxy-4-carboxy-5-) decarboxylase)

GO term: purine deoxyribonucleoside metabolic process
The chemical reactions and pathways involving any one of a family of organic molecules consisting of a purine base covalently bonded to a sugar deoxyribose (a deoxyribonucleoside).
Identifier: GO:0046122
Synonyms: purine deoxyribonucleoside metabolism
Parent terms: is a purine nucleoside metabolic process
Child terms with annotated genes: deoxyadenosine metabolic process (2); deoxyinosine metabolic process (2); purine deoxyribonucleoside catabolic process (3)
